Organism: Bos taurus
Source: Gene Ontology annotations
Aspect: biological process
Evidence codes: IEA electronic annotation; ISS sequence or structural similarity

Genes annotated directly (1):
- SLCO3A1 (solute carrier organic anion transporter family member 3A1): involved in, IEA; ISS

GO term: tyrosine transport
The directed movement of tyrosine, 2-amino-3-(4-hydroxyphenyl)propanoic acid, into, out of or within a cell, or between cells, by means of some agent such as a transporter or pore.
Identifier: GO:0015828
Parent terms: is a aromatic amino acid transport; is a L-amino acid transport
